# excitatory synapse

Organism: Sus scrofa
Source: Gene Ontology annotations
Aspect: cellular component
Evidence codes: IBA biological aspect of ancestor; IEA electronic annotation

A synapse in which an action potential in the presynaptic cell increases the probability of an action potential occurring in the postsynaptic cell.

Genes annotated directly: is active in, IBA (5):
AKAP5 SLC17A6 SLC17A7 SLC17A8 SYNDIG1

Genes annotated directly: located in, IEA (7):
CYFIP1, FMR1, ITGA3, NETO1, NLGN3, SHANK1, SYP

Further genes annotated to more specific terms (18):
ADGRB3 C1QL1 C1QL2 CALB2 CNTN6 GRID2 GRID2IP ITGB1 KCNJ3 KCNJ9 MGLL PLXNA4 PLXNC1 PPFIA4 SPTBN2 SUSD4 TMEM240 YWHAH

Identifier: GO:0060076
Parent terms: is a synapse
Child terms with annotated genes: parallel fiber to Purkinje cell synapse (11); asymmetric, glutamatergic, excitatory synapse (10)
